arap1
Homo sapiens, Harmonizome dataset GeneRIF Biological Term Annotations

ArfGAP with RhoGAP domain, ankyrin repeat and PH domain 1. The protein encoded by this gene contains SAM, ARF-GAP, RHO-GAP, ankyrin repeat, RAS-associating, and pleckstrin homology (PH) domains. In vitro, this protein displays RHO-GAP and phosphatidylinositol (3,4,5) trisphosphate (PIP3)-dependent ARF-GAP activity. The encoded protein associates with the Golgi, and the ARF-GAP activity mediates changes in the Golgi and the formation of filopodia. It is thought to regulate the cell-specific trafficking of a receptor protein involved in apoptosis. Multiple transcript variants encoding different isoforms have been found for this gene. [provided by RefSeq, Sep 2008] (NCBI Entrez Gene Database, 116985)

Set type: biological term
Association: gene-biological term associations from literature-supported statements describing functions of genes
Measurement: association by literature curation

Genes (6):
- AGTRAP (angiotensin II receptor associated protein)
- EGFR (epidermal growth factor receptor)
- PTK6 (protein tyrosine kinase 6)
- ARAP1 (ArfGAP with RhoGAP domain, ankyrin repeat and PH domain 1)
- SH3KBP1 (SH3 domain containing kinase binding protein 1)
- TNFRSF10A (TNF receptor superfamily member 10a)
